Relations of Homo sapiens DICER1-AS1 in curated interaction databases, through Pathway Commons

DICER1-AS1 interacts with DDX39A (BioGRID) [PMID 32393512]; ELAVL1 (BioGRID) [PMID 19322201].